Organism: Homo sapiens
Source: Harmonizome dataset DrugBank Drug Targets
Set type: drug
Association: protein-drug associations by manual literature curation
Measurement: association by literature curation

Genes (8):
SLC15A1 CYP2C9 PTGS1 SLC22A6 SLC15A2 CYP2C19 ABCC8 ABCB1

Gene set: Chlorpropamide
An N-sulfonylurea that is urea in which a hydrogen attached to one of the nitrogens is substituted by 4-chlorobenzenesulfonyl group and a hydrogen attached to the other nitrogen is substituted by propyl group. Chlorpropamide is a hypoglycaemic agent used in the treatment of type 2 (non-insulin-dependent) diabetes mellitus not responding to dietary modification. (Chemical Entities of Biological Interest Ontology, CHEBI_3650)
Link: http://www.drugbank.ca/drugs/DB00672
